Organism: Homo sapiens
Source: MSigDB 2026.2.Hs, GO biological process

Members (21):
- CPSF1 (cleavage and polyadenylation specific factor 1)
- CPSF3 (cleavage and polyadenylation specific factor 3)
- CPSF6 (cleavage and polyadenylation specific factor 6)
- CPSF7 (cleavage and polyadenylation specific factor 7)
- CSTF3 (cleavage stimulation factor subunit 3)
- NUDT21 (nudix hydrolase 21)
- PAPOLA (poly(A) polymerase alpha)
- PAPOLB (poly(A) polymerase beta)
- PAPOLG (poly(A) polymerase gamma)
- PCF11 (PCF11 cleavage and polyadenylation factor subunit)
- RBBP6 (RB binding protein 6, ubiquitin ligase)
- SSU72 (SSU72 homolog, RNA polymerase II CTD phosphatase)
- SSU72L1 (SSU72 like 1)
- SSU72L2 (SSU72 like 2)
- SSU72L3 (SSU72 like 3)
- SSU72L4 (SSU72 like 4)
- SSU72L5 (SSU72 like 5)
- SSU72L6 (SSU72 like 6)
- TUT1 (terminal uridylyl transferase 1, U6 snRNA-specific)
- XRN2 (5'-3' exoribonuclease 2)
- ZCCHC8 (zinc finger CCHC-type containing 8)

Set: GOBP_CO_TRANSCRIPTIONAL_RNA_3_END_PROCESSING_CLEAVAGE_AND_POLYADENYLATION_PATHWAY
co-transcriptional RNA 3'-end processing, cleavage and polyadenylation pathway
Exact source: GO:0180012
